Organism: Mus musculus
Source: miEAA, miRWalk GO mature

microRNAs (18):
mmu-miR-124-3p, mmu-miR-15a-5p, mmu-miR-17-5p, mmu-miR-181a-5p, mmu-miR-181b-5p, mmu-miR-19b-3p, mmu-miR-223-3p, mmu-miR-26a-5p, mmu-miR-297a-5p, mmu-miR-301b-3p, mmu-miR-30e-5p, mmu-miR-33-5p, mmu-miR-340-5p, mmu-miR-34b-5p, mmu-miR-425-5p, mmu-miR-758-3p, mmu-miR-7b-5p, mmu-miR-9-5p

microRNA set: GO0015914 phospholipid transport
